Gene set: Collagenopathy type 2 alpha 1
Species: Homo sapiens
Database: Enrichr library Rare Diseases GeneRIF ARCHS4 Predictions
Set type: genes associated with a disease
Resource: https://www.ncbi.nlm.nih.gov/gene/about-generif

Genes (200):
ABCA7, ABTB1, ACSL1, ADA2, ADAM8, ADGRE2, ADGRE5, ADORA2A, ALOX5, AMPD3, AOAH, AP5B1, APOBR, AQP9, ARAP1, ARHGAP27, ARHGAP30, ARHGAP4, ARHGAP45, ARRB2, BCL2A1, BCL3, BCL6, C5AR1, CCDC88B,
CCR1, CCR5, CCRL2, CD14, CD4, CD68, CEACAM3, CEBPB, CFP, CHST15, CLEC4E, CORO1A, CSF2RB, CSK, CTSS, CTSZ, CXCL3, CXCL8, CYTH1, CYTH4, DHX58, DPEP2, EFHD2, EHD1, ELF4,
ELL, EMILIN2, FCGRT, FGR, FMNL1, FPR1, FPR2, GBP2, GMIP, GNAI2, GPR132, GPR84, GPSM3, GRAMD1A, GRN, HCAR2, HCK, HCLS1, HELZ2, HK3, HLA-A, HLA-B, HLA-E, ICAM1, IER3,
IFNGR2, IL10, IL10RA, IL17RA, IL1B, IL1RN, IL6R, IRAK2, IRF1, IRF5, ITGAX, KDM6B, LAPTM5, LCP2, LGALS9, LILRA5, LILRA6, LILRB1, LILRB2, LILRB3, LILRB4, LIMK2, LITAF, LRRC25, LSP1,
LYN, MAN2B1, METRNL, MGAT1, MMP19, MSC, MTF1, MX2, MYO1F, MYO1G, MYO9B, NADK, NBEAL2, NCF1, NCF1B, NCF1C, NCF2, NCF4, NFAM1, NFKB1, NFKB2, NFKBIE, NINJ1, NOD2, OGFR,
OSCAR, PARP10, PFKFB3, PIK3AP1, PIK3R5, PILRA, PIM3, PLAUR, PLCB2, PLEKHO1, PLEKHO2, PPM1M, PPP1R18, PRKCD, PTAFR, PTGS2, PTPN6, RAPGEF1, RASSF5, RELB, RELT, RHBDF2, RHOG, RIN3, RNF19B,
RPS6KA1, SBNO2, SECTM1, SH3BP1, SIGLEC1, SIGLEC14, SIGLEC5, SIGLEC9, SIRPA, SLAMF7, SLC15A3, SLC2A6, SLC43A2, SMAP2, SOCS3, SOD2, SPHK1, SPI1, SQOR, SRC, STAT6, STK40, STX11, STXBP2, TAP1,
TBXAS1, TCIRG1, TFEB, TGFB1, THEMIS2, TICAM1, TLR2, TLR8, TNFAIP2, TNFRSF14, TNFRSF1B, TNIP1, TOM1, TRAF1, TREM1, TRIM25, TYMP, TYROBP, UNC93B1, VASP, VAV1, VSIR, WAS, ZC3H12A, ZDHHC18
